# P11.ppap

Organism: Caenorhabditis elegans
Source: Alliance of Genome Resources curated wild-type expression

Hypodermis associated with hook sensillum of male, contains nucleus P11.ppap

Genes expressed here (2):
- cog-1 (Homeobox domain-containing protein): (Nematoda Life Stage, in situ reporter) PMID:12482710
- mab-5 (Homeobox protein mab-5): (Nematoda Life Stage, immunohistochemistry) PMID:8103754

Identifier: WBbt:0004373
Parent terms: is a hook hypodermal cell
